GOLGA7B
Homo sapiens, miEAA, miRTarBase mature

microRNAs (16):
hsa-miR-588, hsa-miR-3926, hsa-miR-377-3p, hsa-miR-4803, hsa-miR-4701-5p, hsa-miR-8079, hsa-miR-6768-3p, hsa-miR-4435, hsa-miR-8485, hsa-miR-376c-3p, hsa-miR-3187-3p, hsa-miR-6798-3p, hsa-miR-4726-3p, hsa-miR-4640-3p, hsa-miR-1245a, hsa-miR-548s
